Organism: Drosophila melanogaster
Source: Gene Ontology annotations
Aspect: biological process
Evidence codes: IBA biological aspect of ancestor; IEA electronic annotation; ISS sequence or structural similarity

Genes annotated directly (2):
- sta (stubarista): involved in, IBA; IEA
- CG7488 (uncharacterized protein): involved in, ISS; IBA

Genes annotated directly: involved in, IBA (7):
- CG12325 (uncharacterized protein)
- CG9107 (uncharacterized protein)
- RpS14a (Ribosomal protein S14a)
- RpS14b (Ribosomal protein S14b)
- RpS28-like (Ribosomal protein S28-like)
- RpS28a (Ribosomal protein S28a)
- RpS28b (Ribosomal protein S28b)

Further genes annotated to more specific terms (13):
CG15916 CG10914 CG3862 beg CG13126 CG14683 CG6999 mtTFB1 CG41562 CG32706 CG10993 CG32708 CG40813

GO term: ribosomal small subunit assembly
The aggregation, arrangement and bonding together of constituent RNAs and proteins to form the small ribosomal subunit.
Identifier: GO:0000028
Parent terms: is a protein-RNA complex assembly; part of ribosome assembly; part of ribosomal small subunit biogenesis
Child terms with annotated genes: cytosolic small ribosomal subunit assembly (6); mitochondrial small ribosomal subunit assembly (8)
